Organism: Canis lupus familiaris
Source: Gene Ontology annotations
Aspect: molecular function
Evidence codes: IEA electronic annotation

Genes annotated directly (1):
- TCN2 (transcobalamin 2): enables, IEA

GO term: cargo receptor ligand activity
The activity of a gene product that interacts with a cargo receptor and initiates endocytosis.
Identifier: GO:0140355
Parent terms: is a protein binding
